Relations of Homo sapiens NCAPH in MSigDB transcription factor motif sets, through Pathway Commons

NCAPH has its expression controlled by E4F1; NRF1.